Organism: Homo sapiens
Source: ChEA3 tissue library, urinary
Content: genes co-expressed with the factor in samples of this tissue

Co-expressed genes (300):
NPIPA1, CCNL2, COL26A1, ZNF300, CEP95, LUC7L, ZNF423, TCF7L1, PLEKHG2, ZNF84, SELENOV, C20orf96, NFATC4, SYNGAP1, COL9A1, TGIF2, GABBR1, KDM2B, TEAD2, NR2F1, FBN3, TRIM45, AC138969.4, GPR173, B4GALNT4,
SEC31B, SUGP2, JPH4, RP11-1212A22.4, WASF3, HOXD10, YPEL1, MATCAP1, AUTS2, GIGYF1, PNISR, ABCD4, CRIPTOP7, ZNF496, TSPOAP1, ZBTB5, PKDCC, CECR2, CDK10, RCOR2, MAGED4B, PCED1A, MZF1, ZNF517, GOLGA6L9,
WT1, CNTFR, EFNB3, CACHD1, LUC7L3, UNC5C, WDR27, MEX3A, IL17RD, ZMYM3, ITM2C, UPF3A, PI4KAP2, NREP, KCNAB3, IFT140, LRRC4B, METTL3, ROR2, DLG4, SLIT1, NAALAD2, CDK5RAP3, PLEKHG4B, GOLGA2P7,
HOXC4, ST8SIA2, DPP10, UNCX, TSC2, HOXA5, CHKB, AC009336.19, HOXB3, CREBZF, SLC35E2B, SHC2, DGKK, ATAT1, EFS, TTC28, MEIS1, INPP5F, IP6K2, IL11RA, CHRNG, EVL, ARHGAP33, AKAP17A, PLPPR3,
ROBO2, WASH2P, ZNF738, SSBP3, CDH20, BAHCC1, HEXD, RRP7BP, SIX5, REC8, CRTC1, ZNF135, PAX2, EBF4, RTL5, ITGA8, NPIPA7, GPC3, NTN5, ADGRL1, HEPH, SMARCD3, WDR86, SMO, ZNF3,
RBBP6, ZNF202, PTOV1, CYTH2, EMID1, TTC24, TUBGCP6, MEST, PCDHB15, APBB3, PI4KAP1, SFPQ, DMTF1, ZDHHC8BP, ADGRG2, NAA16, SH2B1, MBTD1, LENG8, SEMA4C, COL2A1, CPXM1, BRSK1, NNAT, WASH6P,
GLT1D1, GNB3, ZNF10, ECEL1, KNDC1, PRTG, KCNH2, BRICD5, TIA1, AGER, PLCG1, PIP4K2B, ZBTB46, PILRB, CHRND, KCNN1, PACS2, SFSWAP, PTK7, AKAP8L, PABPN1, ANO8, SIN3B, MAPK8IP3, SOBP,
ZCCHC3, ACIN1, HOXA3, ANKRD10, SPPL2B, PAN2, FUS, ADAMTS13, EYA1, RBM5, RP11-57G22.1, ZNF266, DPY19L3, HOXD11, UNK, MDK, NCAM1, GLI1, SAMD11, GOLGA8B, MEOX1, ZNF558, KB-1269D1.8, PKMP3, RABL2B,
NLGN2, GGA1, FAM193B, HOXB5, ABI2, RBFOX2, HOXD4, NASP, RBM6, PIANP, FGF17, CLIP3, MFAP2, WDR6, FGFR2, GDNF, TAF1C, MUM1, GOLGA8A, CES5AP1, UNC5B, FNBP4, ZNF559, SIX2, DNM1,
SECISBP2, ZMAT4, PABPC1L, ZNF276, PCDHGC3, KMT5C, CENPT, HOXD9, CUL7, PBX2, MAN2C1, JUND, CNTNAP2, COL9A2, LMX1B, HOXC5, TFDP2, ZSCAN1, ZNF248, IGDCC3, CHRNA7, AC093838.4, SPSB4, HOXA2, ZNF606,
NAA40, DTX3, BTNL2, ADAMTS10, ZSCAN18, CCDC14, CCDC40, ZNF532, DCAF5, NR2F2, CCDC57, CYP2D6, KLHL14, PNN, PRRT2, ZNF263, TRIL, ZNF334, CDH24, ADAMTS7, NEO1, MMP23B, STK36, ARGLU1, TTLL3,
CPAMD8, CCT8L1P, COL11A2, KIAA0753, LPAR2, C2CD4C, BOC, WDR59, PARP6, EWSR1, SHD, LYPD1, RHPN1, SCX, PDCD7, TSPYL3, EGFL8, TSPYL4, DDX51, TTC17, ZNF516, DPP6, ZIK1, HOXC6, SRSF6

Transcription factor: ZNF251 (zinc finger protein 251)
